GO term: NLS-dependent protein nuclear import complex
Species: Aspergillus nidulans FGSC A4
Database: Gene Ontology annotations
Description: A dimer consisting of an alpha and a beta-subunit that imports proteins with an NLS into the nucleus through a nuclear pore.
Identifier: GO:0042564
Parent terms: is a nucleocytoplasmic transport complex
Aspect: cellular component
Evidence codes: IBA biological aspect of ancestor; IEA electronic annotation

Genes annotated directly (3):
- kapA (karyopherin alpha): part of, IBA
- ANIA_00906 (karyopherin beta): part of, IEA
- ANIA_01357 (choline-phosphate cytidylyltransferase): part of, IEA
